# unidimensional cell growth (GO:0009826)

Organism: Homo sapiens
Source: miEAA, GO Annotations indirect mature

microRNAs (5):
hsa-let-7d-5p, hsa-miR-98-5p, hsa-miR-196a-5p, hsa-miR-184, hsa-miR-149-5p
